Organism: Homo sapiens
Source: miEAA, GO Annotations indirect mature

microRNAs (789):
hsa-miR-1910-5p, hsa-miR-200b-3p, hsa-miR-340-5p, hsa-miR-6783-5p, hsa-miR-519c-3p, hsa-miR-214-3p, hsa-miR-6756-5p, hsa-miR-133a-3p, hsa-miR-4478, hsa-miR-452-5p, hsa-miR-4257, hsa-miR-19b-1-5p, hsa-miR-6840-3p, hsa-miR-4437, hsa-miR-6124, hsa-miR-3619-5p, hsa-miR-6089, hsa-miR-371a-5p, hsa-miR-4308, hsa-miR-6895-5p, hsa-miR-181b-5p, hsa-miR-3118, hsa-miR-4469, hsa-miR-508-3p, hsa-miR-6829-5p,
hsa-miR-7703, hsa-miR-193b-5p, hsa-miR-1229-5p, hsa-miR-4435, hsa-miR-423-5p, hsa-miR-544b, hsa-miR-875-3p, hsa-miR-5589-5p, hsa-miR-6867-3p, hsa-miR-3651, hsa-miR-5001-3p, hsa-miR-7111-3p, hsa-miR-1279, hsa-miR-608, hsa-miR-551b-3p, hsa-miR-4701-5p, hsa-miR-216b-3p, hsa-miR-4717-3p, hsa-miR-328-3p, hsa-miR-214-5p, hsa-miR-2113, hsa-miR-616-5p, hsa-miR-519d-3p, hsa-miR-1273h-5p, hsa-miR-210-3p,
hsa-miR-4755-3p, hsa-miR-499b-3p, hsa-miR-4779, hsa-miR-3184-5p, hsa-miR-766-3p, hsa-miR-3677-3p, hsa-miR-1910-3p, hsa-miR-7515, hsa-miR-499a-5p, hsa-miR-449c-5p, hsa-miR-4685-3p, hsa-miR-6783-3p, hsa-miR-6837-3p, hsa-miR-513b-3p, hsa-miR-3144-5p, hsa-miR-6804-5p, hsa-miR-3177-5p, hsa-miR-3183, hsa-miR-203b-3p, hsa-miR-744-5p, hsa-miR-204-5p, hsa-miR-19b-2-5p, hsa-miR-532-3p, hsa-miR-6851-5p, hsa-miR-365a-3p,
hsa-miR-3668, hsa-miR-4767, hsa-miR-24-2-5p, hsa-miR-7852-3p, hsa-miR-520b-3p, hsa-miR-4708-3p, hsa-miR-188-3p, hsa-miR-145-5p, hsa-miR-6514-3p, hsa-miR-3189-3p, hsa-miR-2116-3p, hsa-miR-6127, hsa-miR-4292, hsa-let-7e-5p, hsa-miR-769-3p, hsa-miR-708-5p, hsa-miR-4676-3p, hsa-miR-6795-3p, hsa-miR-6730-5p, hsa-miR-6893-3p, hsa-miR-1296-5p, hsa-miR-3622a-3p, hsa-miR-139-5p, hsa-miR-6500-5p, hsa-miR-4421,
hsa-miR-6780a-5p, hsa-miR-103a-3p, hsa-miR-491-5p, hsa-miR-6878-5p, hsa-miR-99a-3p, hsa-miR-6891-3p, hsa-miR-205-5p, hsa-miR-519b-3p, hsa-miR-6801-5p, hsa-miR-107, hsa-miR-373-3p, hsa-miR-6780a-3p, hsa-miR-151a-5p, hsa-miR-3144-3p, hsa-miR-5590-3p, hsa-let-7b-5p, hsa-miR-6796-3p, hsa-miR-548az-5p, hsa-miR-4460, hsa-miR-1827, hsa-miR-3153, hsa-let-7f-5p, hsa-miR-3916, hsa-miR-24-1-5p, hsa-miR-376a-5p,
hsa-miR-5581-3p, hsa-miR-6868-3p, hsa-miR-30d-3p, hsa-miR-4674, hsa-miR-17-5p, hsa-miR-5010-3p, hsa-miR-149-5p, hsa-miR-1301-3p, hsa-miR-34b-5p, hsa-miR-1249-5p, hsa-miR-1304-3p, hsa-miR-4510, hsa-miR-4468, hsa-miR-4294, hsa-miR-2392, hsa-miR-4420, hsa-miR-4475, hsa-miR-8055, hsa-miR-1246, hsa-miR-4427, hsa-miR-519a-3p, hsa-miR-190a-3p, hsa-miR-504-3p, hsa-miR-34c-5p, hsa-miR-6815-3p,
hsa-miR-6837-5p, hsa-miR-6884-5p, hsa-miR-23c, hsa-miR-6814-5p, hsa-miR-548c-3p, hsa-miR-8064, hsa-miR-4302, hsa-miR-4733-3p, hsa-miR-539-5p, hsa-miR-99b-5p, hsa-miR-6779-3p, hsa-miR-8054, hsa-miR-34a-5p, hsa-miR-7977, hsa-miR-122-3p, hsa-miR-371a-3p, hsa-miR-371b-5p, hsa-miR-4645-5p, hsa-miR-4736, hsa-miR-6883-5p, hsa-miR-4783-3p, hsa-miR-759, hsa-miR-6892-5p, hsa-miR-4732-5p, hsa-miR-6792-3p,
hsa-miR-4743-5p, hsa-miR-4633-3p, hsa-miR-4793-3p, hsa-miR-5699-3p, hsa-miR-520e-3p, hsa-miR-7110-3p, hsa-miR-5007-5p, hsa-miR-4458, hsa-miR-4524b-5p, hsa-miR-3689c, hsa-miR-142-5p, hsa-miR-520a-3p, hsa-miR-3125, hsa-miR-21-5p, hsa-miR-1321, hsa-miR-33b-3p, hsa-miR-6800-3p, hsa-miR-2276-5p, hsa-miR-544a, hsa-miR-412-3p, hsa-miR-520h, hsa-miR-1264, hsa-miR-4691-5p, hsa-miR-106b-5p, hsa-miR-155-5p,
hsa-miR-23a-5p, hsa-miR-541-3p, hsa-miR-5194, hsa-miR-4655-3p, hsa-miR-132-3p, hsa-miR-4713-5p, hsa-miR-512-3p, hsa-miR-4745-5p, hsa-miR-3133, hsa-miR-548aa, hsa-miR-3187-3p, hsa-miR-5196-5p, hsa-miR-3155b, hsa-miR-6748-3p, hsa-miR-670-5p, hsa-miR-5587-5p, hsa-miR-588, hsa-miR-571, hsa-miR-3685, hsa-miR-17-3p, hsa-miR-4447, hsa-miR-4716-5p, hsa-miR-196a-5p, hsa-miR-4802-3p, hsa-miR-1-3p,
hsa-miR-6128, hsa-miR-4524a-5p, hsa-miR-4758-5p, hsa-miR-8485, hsa-miR-4726-5p, hsa-miR-451b, hsa-miR-4496, hsa-miR-6799-3p, hsa-miR-362-3p, hsa-miR-6086, hsa-miR-29b-2-5p, hsa-miR-22-5p, hsa-miR-4651, hsa-miR-6791-5p, hsa-miR-3927-3p, hsa-miR-4709-3p, hsa-miR-216b-5p, hsa-miR-4472, hsa-miR-208b-3p, hsa-miR-19b-3p, hsa-miR-769-5p, hsa-miR-92a-1-5p, hsa-miR-8063, hsa-miR-3180-5p, hsa-miR-4428,
hsa-miR-98-5p, hsa-miR-22-3p, hsa-miR-193b-3p, hsa-miR-1260b, hsa-miR-661, hsa-miR-1298-5p, hsa-miR-6765-3p, hsa-miR-92a-3p, hsa-miR-411-5p, hsa-miR-3689b-3p, hsa-miR-6132, hsa-miR-370-3p, hsa-miR-30d-5p, hsa-miR-23a-3p, hsa-miR-6742-3p, hsa-miR-212-5p, hsa-miR-152-3p, hsa-miR-6165, hsa-miR-6749-3p, hsa-miR-221-3p, hsa-miR-5580-3p, hsa-miR-6781-5p, hsa-miR-1229-3p, hsa-miR-154-5p, hsa-miR-5587-3p,
hsa-miR-4433b-3p, hsa-miR-6879-3p, hsa-miR-221-5p, hsa-miR-195-5p, hsa-miR-5195-3p, hsa-miR-20a-5p, hsa-miR-181a-5p, hsa-miR-6838-5p, hsa-miR-4481, hsa-miR-4763-3p, hsa-miR-4528, hsa-miR-203a-3p, hsa-miR-8072, hsa-miR-3927-5p, hsa-miR-513a-5p, hsa-miR-6739-5p, hsa-miR-1911-3p, hsa-miR-1207-5p, hsa-miR-6734-5p, hsa-miR-939-3p, hsa-miR-3157-5p, hsa-miR-6133, hsa-miR-525-5p, hsa-miR-4640-3p, hsa-miR-4709-5p,
hsa-miR-421, hsa-miR-1224-3p, hsa-miR-3120-3p, hsa-miR-4652-5p, hsa-miR-6811-3p, hsa-miR-6733-5p, hsa-miR-636, hsa-miR-367-5p, hsa-miR-548k, hsa-miR-4747-5p, hsa-miR-3680-3p, hsa-miR-641, hsa-miR-320e, hsa-miR-7855-5p, hsa-miR-6738-3p, hsa-miR-449a, hsa-miR-4533, hsa-miR-6790-5p, hsa-miR-4793-5p, hsa-miR-450b-5p, hsa-miR-744-3p, hsa-miR-488-5p, hsa-miR-6727-3p, hsa-miR-6072, hsa-miR-27a-3p,
hsa-miR-6500-3p, hsa-miR-4704-5p, hsa-miR-5693, hsa-miR-7150, hsa-miR-5007-3p, hsa-miR-555, hsa-miR-642a-5p, hsa-miR-6890-3p, hsa-miR-8069, hsa-miR-7162-3p, hsa-let-7g-5p, hsa-miR-339-5p, hsa-miR-887-5p, hsa-miR-543, hsa-miR-6742-5p, hsa-miR-4649-3p, hsa-miR-3184-3p, hsa-miR-24-3p, hsa-miR-4432, hsa-miR-6768-5p, hsa-miR-1238-5p, hsa-miR-4635, hsa-miR-5011-5p, hsa-miR-3151-5p, hsa-miR-144-3p,
hsa-miR-1288-5p, hsa-miR-323a-3p, hsa-miR-654-5p, hsa-miR-6796-5p, hsa-miR-7856-5p, hsa-miR-27b-5p, hsa-miR-299-5p, hsa-miR-519e-3p, hsa-miR-6791-3p, hsa-miR-3689a-3p, hsa-miR-6806-3p, hsa-miR-4495, hsa-miR-124-3p, hsa-miR-19a-3p, hsa-let-7c-5p, hsa-miR-32-5p, hsa-miR-4524a-3p, hsa-miR-186-3p, hsa-miR-4761-5p, hsa-miR-3143, hsa-miR-6129, hsa-miR-4638-5p, hsa-miR-6864-3p, hsa-miR-8082, hsa-miR-6778-3p,
hsa-miR-6802-3p, hsa-miR-6734-3p, hsa-miR-4672, hsa-miR-3148, hsa-miR-125b-5p, hsa-miR-520d-3p, hsa-miR-335-5p, hsa-miR-548p, hsa-miR-500b-5p, hsa-miR-2278, hsa-miR-7155-5p, hsa-miR-4710, hsa-miR-429, hsa-miR-497-5p, hsa-miR-6882-3p, hsa-miR-4290, hsa-miR-4513, hsa-let-7d-5p, hsa-miR-665, hsa-miR-3919, hsa-miR-6788-5p, hsa-miR-1251-5p, hsa-miR-520f-5p, hsa-miR-4756-5p, hsa-miR-27b-3p,
hsa-miR-7106-3p, hsa-miR-6769b-3p, hsa-miR-6892-3p, hsa-miR-143-5p, hsa-miR-4653-3p, hsa-miR-5087, hsa-miR-99b-3p, hsa-miR-4262, hsa-miR-3202, hsa-miR-4797-5p, hsa-miR-888-3p, hsa-miR-4518, hsa-miR-4649-5p, hsa-miR-6721-5p, hsa-miR-486-3p, hsa-miR-520a-5p, hsa-miR-6856-5p, hsa-miR-302d-3p, hsa-miR-4486, hsa-miR-93-3p, hsa-miR-8078, hsa-miR-503-5p, hsa-miR-580-5p, hsa-miR-5692a, hsa-miR-10b-5p,
hsa-miR-3662, hsa-miR-151b, hsa-miR-6758-5p, hsa-let-7a-5p, hsa-miR-3978, hsa-miR-100-5p, hsa-miR-133b, hsa-miR-6722-3p, hsa-miR-6782-5p, hsa-miR-6511a-5p, hsa-miR-4484, hsa-miR-4796-3p, hsa-miR-181d-5p, hsa-miR-6738-5p, hsa-miR-134-5p, hsa-miR-6871-5p, hsa-miR-203b-5p, hsa-miR-4514, hsa-miR-1307-3p, hsa-miR-302b-3p, hsa-miR-23b-5p, hsa-miR-28-5p, hsa-miR-616-3p, hsa-miR-4311, hsa-miR-6516-5p,
hsa-miR-6715b-5p, hsa-miR-4748, hsa-miR-26a-5p, hsa-miR-223-5p, hsa-miR-30c-5p, hsa-miR-6785-5p, hsa-miR-6849-5p, hsa-miR-127-3p, hsa-miR-3130-3p, hsa-miR-4668-5p, hsa-miR-8068, hsa-miR-3672, hsa-miR-6729-5p, hsa-miR-4786-3p, hsa-miR-4673, hsa-miR-296-3p, hsa-miR-30a-3p, hsa-miR-5571-5p, hsa-miR-93-5p, hsa-miR-3163, hsa-miR-455-3p, hsa-miR-25-3p, hsa-miR-200a-3p, hsa-miR-140-5p, hsa-miR-450a-1-3p,
hsa-miR-129-2-3p, hsa-miR-4753-5p, hsa-miR-6754-3p, hsa-miR-9-5p, hsa-miR-4494, hsa-miR-3609, hsa-miR-367-3p, hsa-miR-500a-5p, hsa-miR-6514-5p, hsa-miR-520c-3p, hsa-miR-875-5p, hsa-miR-6777-3p, hsa-miR-1915-3p, hsa-miR-517-5p, hsa-miR-4694-5p, hsa-miR-3974, hsa-miR-6832-5p, hsa-miR-3121-3p, hsa-miR-128-2-5p, hsa-miR-6499-3p, hsa-miR-6861-5p, hsa-miR-646, hsa-miR-363-3p, hsa-miR-224-3p, hsa-miR-603,
hsa-miR-3139, hsa-miR-6797-5p, hsa-miR-892c-3p, hsa-miR-483-5p, hsa-miR-1199-3p, hsa-miR-452-3p, hsa-miR-1909-5p, hsa-miR-302a-3p, hsa-miR-149-3p, hsa-miR-4467, hsa-miR-197-5p, hsa-miR-324-3p, hsa-miR-3692-5p, hsa-miR-141-5p, hsa-miR-3064-3p, hsa-miR-1267, hsa-miR-4786-5p, hsa-miR-548ap-3p, hsa-miR-548av-5p, hsa-miR-2053, hsa-miR-6874-5p, hsa-miR-6134, hsa-miR-20b-5p, hsa-miR-3122, hsa-miR-129-5p,
hsa-miR-4640-5p, hsa-miR-1260a, hsa-miR-4731-5p, hsa-miR-3127-5p, hsa-miR-424-5p, hsa-miR-3160-3p, hsa-miR-4534, hsa-miR-3613-3p, hsa-miR-129-1-3p, hsa-miR-3162-5p, hsa-miR-670-3p, hsa-miR-384, hsa-miR-485-5p, hsa-miR-10a-5p, hsa-miR-34c-3p, hsa-miR-223-3p, hsa-miR-26b-5p, hsa-miR-30b-5p, hsa-miR-8087, hsa-miR-4425, hsa-miR-6718-5p, hsa-miR-758-3p, hsa-miR-181c-5p, hsa-miR-514b-5p, hsa-miR-1913,
hsa-miR-16-5p, hsa-miR-4687-5p, hsa-miR-4423-5p, hsa-miR-6080, hsa-miR-6507-5p, hsa-miR-7113-3p, hsa-miR-8081, hsa-miR-6773-3p, hsa-miR-499a-3p, hsa-miR-5089-5p, hsa-miR-3681-5p, hsa-miR-615-3p, hsa-miR-6130, hsa-miR-6747-3p, hsa-miR-320c, hsa-miR-6866-5p, hsa-miR-95-5p, hsa-miR-4692, hsa-miR-4451, hsa-miR-5187-3p, hsa-miR-3132, hsa-miR-4512, hsa-miR-375-3p, hsa-miR-331-3p, hsa-miR-4279,
hsa-miR-6515-5p, hsa-miR-3960, hsa-miR-96-5p, hsa-miR-373-5p, hsa-miR-215-5p, hsa-miR-6507-3p, hsa-miR-335-3p, hsa-miR-6776-5p, hsa-miR-4742-3p, hsa-miR-30b-3p, hsa-miR-3928-5p, hsa-miR-484, hsa-miR-1976, hsa-miR-5002-3p, hsa-miR-655-5p, hsa-miR-135a-3p, hsa-miR-4666a-3p, hsa-miR-3667-3p, hsa-miR-6847-5p, hsa-miR-4722-3p, hsa-miR-4284, hsa-miR-7-5p, hsa-miR-1231, hsa-miR-142-3p, hsa-miR-490-3p,
hsa-miR-6501-3p, hsa-miR-218-5p, hsa-miR-510-3p, hsa-miR-148b-3p, hsa-miR-4317, hsa-miR-30c-2-3p, hsa-miR-6799-5p, hsa-miR-1265, hsa-miR-6755-3p, hsa-miR-6745, hsa-miR-6836-5p, hsa-miR-4728-5p, hsa-miR-659-3p, hsa-miR-6720-5p, hsa-miR-4760-3p, hsa-miR-3191-3p, hsa-miR-4768-5p, hsa-miR-1277-5p, hsa-miR-329-3p, hsa-miR-6860, hsa-miR-7106-5p, hsa-miR-6077, hsa-miR-557, hsa-miR-122-5p, hsa-miR-6760-5p,
hsa-miR-6504-3p, hsa-miR-6809-3p, hsa-miR-6836-3p, hsa-miR-6859-5p, hsa-miR-6760-3p, hsa-miR-4269, hsa-miR-3913-5p, hsa-miR-4756-3p, hsa-miR-3614-5p, hsa-miR-3689d, hsa-miR-150-5p, hsa-miR-181b-2-3p, hsa-miR-192-5p, hsa-miR-500a-3p, hsa-miR-548ah-5p, hsa-miR-362-5p, hsa-miR-6855-3p, hsa-miR-200c-3p, hsa-miR-3121-5p, hsa-miR-6849-3p, hsa-miR-1908-3p, hsa-miR-6513-5p, hsa-miR-6082, hsa-miR-8073, hsa-miR-548t-5p,
hsa-miR-545-3p, hsa-miR-517c-3p, hsa-miR-6802-5p, hsa-miR-581, hsa-miR-6833-3p, hsa-miR-4715-3p, hsa-miR-4723-3p, hsa-miR-6741-3p, hsa-miR-4772-3p, hsa-miR-4464, hsa-miR-30c-1-3p, hsa-miR-619-5p, hsa-miR-548e-5p, hsa-miR-3155a, hsa-miR-6810-5p, hsa-miR-216a-3p, hsa-miR-651-3p, hsa-miR-29b-3p, hsa-miR-1914-3p, hsa-miR-3618, hsa-miR-3929, hsa-miR-6740-5p, hsa-miR-6845-3p, hsa-miR-6826-5p, hsa-miR-526b-3p,
hsa-miR-1208, hsa-miR-4726-3p, hsa-miR-6828-5p, hsa-miR-3617-5p, hsa-miR-6829-3p, hsa-miR-3926, hsa-miR-1226-3p, hsa-miR-425-5p, hsa-miR-196b-5p, hsa-miR-507, hsa-miR-6512-3p, hsa-miR-7704, hsa-miR-6881-3p, hsa-miR-3675-3p, hsa-miR-6831-5p, hsa-miR-186-5p, hsa-miR-4720-3p, hsa-miR-3918, hsa-miR-1299, hsa-miR-548t-3p, hsa-miR-4680-3p, hsa-miR-5583-3p, hsa-miR-6800-5p, hsa-miR-6762-3p, hsa-miR-30e-3p,
hsa-miR-6505-5p, hsa-miR-498-5p, hsa-miR-1303, hsa-miR-493-5p, hsa-miR-372-5p, hsa-miR-877-3p, hsa-miR-3140-5p, hsa-miR-6764-5p, hsa-miR-330-3p, hsa-miR-3622b-3p, hsa-miR-6506-5p, hsa-miR-515-3p, hsa-miR-19a-5p, hsa-miR-1343-3p, hsa-miR-4433a-3p, hsa-miR-15a-5p, hsa-miR-23b-3p, hsa-miR-5579-5p, hsa-miR-4499, hsa-miR-106a-5p, hsa-miR-6779-5p, hsa-miR-3658, hsa-miR-761, hsa-miR-6826-3p, hsa-miR-6881-5p,
hsa-miR-5189-3p, hsa-miR-302e, hsa-miR-128-3p, hsa-miR-363-5p, hsa-miR-5196-3p, hsa-miR-508-5p, hsa-miR-6847-3p, hsa-miR-6887-3p, hsa-miR-128-1-5p, hsa-miR-4739, hsa-miR-4781-3p, hsa-miR-4287, hsa-miR-6753-5p, hsa-miR-548n, hsa-miR-3173-5p, hsa-miR-378g, hsa-miR-4500, hsa-miR-3977, hsa-miR-552-5p, hsa-miR-548s, hsa-miR-181b-3p, hsa-miR-520g-3p, hsa-miR-6873-3p, hsa-miR-130a-5p, hsa-miR-4699-5p,
hsa-miR-3922-5p, hsa-miR-4727-3p, hsa-miR-513c-5p, hsa-miR-2682-5p, hsa-miR-627-3p, hsa-miR-6852-5p, hsa-miR-6501-5p, hsa-miR-377-5p, hsa-miR-501-5p, hsa-miR-372-3p, hsa-miR-92b-3p, hsa-miR-671-3p, hsa-miR-4446-3p, hsa-miR-30e-5p, hsa-miR-30a-5p, hsa-miR-4658, hsa-miR-1266-5p, hsa-miR-208a-3p, hsa-miR-592, hsa-miR-7160-5p, hsa-miR-4768-3p, hsa-miR-652-3p, hsa-miR-3681-3p, hsa-miR-449b-5p, hsa-miR-15b-5p,
hsa-miR-1470, hsa-miR-494-3p, hsa-miR-558, hsa-miR-141-3p, hsa-miR-587, hsa-miR-1909-3p, hsa-miR-4685-5p, hsa-miR-6766-5p, hsa-miR-302c-3p, hsa-miR-511-3p, hsa-miR-5582-5p, hsa-let-7i-5p, hsa-miR-197-3p, hsa-miR-5701

microRNA set: axoneme (GO:0005930)
